Set: retinol CTD 00006991
Species: Homo sapiens
Database: Enrichr library DSigDB
Set type: genes related to a drug: targets, kinase assay hits, perturbation signatures and literature links
Resource: http://tanlab.ucdenver.edu/DSigDB/DSigDBv1.0/

Genes (86):
CYP1B1, RXRG, MAPT, CXCL8, IL2, ITGA3, TGFB3, KRT19, COL1A1, CCND1, STRA6, MYC, OLR1, ALDH1A1, UCHL5, TGM2, TGFBR2, MEIS2, TLR2, EPO, ESR1, PLAAT4, BTG2, AKR1B1, SDR16C5,
KRT18, MCL1, GABRB3, MUC5AC, KRT7, TOB1, TDP1, NR1I2, SLC1A2, SFTPB, MEOX1, TLR4, RARB, RBP1, TTR, CYP26A1, DHRS9, MEIS1, CD14, PPARG, RDH12, CDH1, PTGDS, NFE2L2, CYP19A1,
KRT8, MBL2, ALB, HSPB1, GRK2, APOD, FOXA1, GSTP1, CCL2, DGAT1, CASP3, RBP4, GATA6, RARA, HTT, RXRA, CRABP2, KCNH2, CTNNB1, ITGB1, AR, LRAT, COL4A2, CREB1, RPE65,
FN1, IVL, TGFBR1, RARRES1, HBEGF, GPX1, FAS, TFRC, NKX2-1, AKR1B10, NR3C1
